Organism: Rattus norvegicus
Source: Gene Ontology annotations
Aspect: biological process
Evidence codes: ISO sequence orthology

Genes annotated directly (2):
- Ctnna2 (catenin alpha 2): involved in, ISO
- Dab1 (DAB adaptor protein 1): acts upstream of or within, ISO | involved in, ISO

Genes annotated directly: acts upstream of or within, ISO (5):
- Cul5 (cullin 5)
- Rbfox2 (RNA binding fox-1 homolog 2)
- Rere (arginine-glutamic acid dipeptide repeats)
- Rnf7 (ring finger protein 7)
- Socs7 (suppressor of cytokine signaling 7)

GO term: radial glia guided migration of Purkinje cell
The migration of postmitotic a Purkinje cell along radial glial cells from the ventricular zone to the Purkinje cell layer.
Identifier: GO:0021942
Parent terms: is a hindbrain radial glia guided cell migration
